# regulation of cellular response to osmotic stress

Organism: Mus musculus
Source: Gene Ontology annotations
Aspect: biological process
Evidence codes: IEA electronic annotation; ISO sequence orthology; ISS sequence or structural similarity

Any process that modulates the frequency, rate or extent of the cellular response to osmotic stress.

Genes annotated directly (1):
- Cln3 (CLN3 lysosomal/endosomal transmembrane protein, battenin): involved in, ISS; IEA; ISO

Further genes annotated to more specific terms (11):
Bad Bdkrb2 Efhd1 Epo Letm1 Micu1 Ptgs2 Slc25a23 Tifab Usp15 Ybx3

Identifier: GO:0106049
Parent terms: is a regulation of response to osmotic stress; is a regulation of cellular response to stress
Regulates: regulates cellular response to osmotic stress
Child terms with annotated genes: regulation of cellular hyperosmotic salinity response (4); regulation of intrinsic apoptotic signaling pathway in response to osmotic stress (7)
